Organism: Rattus norvegicus
Source: Gene Ontology annotations
Aspect: biological process
Evidence codes: IBA biological aspect of ancestor; IEA electronic annotation; ISO sequence orthology; ISS sequence or structural similarity

Genes annotated directly (7):
- Cenpx (centromere protein X): involved in, ISO
- Fancm (FA complementation group M): involved in, IEA; ISO
- Hfm1 (helicase for meiosis 1): acts upstream of or within, ISO
- Meiob (meiosis specific with OB-fold): involved in, ISS; IBA; IEA; ISO
- Mlh1 (mutL homolog 1): acts upstream of or within, ISO
- Shoc1 (shortage in chiasmata 1): involved in, IEA; IBA; ISO
- Tex11 (testis expressed 11): acts upstream of or within, ISO

Genes annotated directly: involved in, IBA (10):
- Eme2 (essential meiotic structure-specific endonuclease subunit 2)
- Rmi1 (RecQ mediated genome instability 1)
- Ankle1 (ankyrin repeat and LEM domain containing 1)
- Ercc4l1 (excision repair cross-complementing rodent repair deficiency, complementation group 4-like 1)
- Slx4 (SLX4 structure-specific endonuclease subunit)
- Eme1 (essential meiotic structure-specific endonuclease 1)
- Mus81 (MUS81 structure-specific endonuclease subunit)
- Top2a (DNA topoisomerase II alpha)
- Ercc4 (ERCC excision repair 4, endonuclease catalytic subunit)
- Top2b (DNA topoisomerase II beta)

GO term: resolution of meiotic recombination intermediates
The cleavage and rejoining of intermediates, such as Holliday junctions, formed during meiotic recombination to produce two intact molecules in which genetic material has been exchanged.
Identifier: GO:0000712
Parent terms: is a meiosis I cell cycle process; part of reciprocal meiotic recombination
